# Retromer complex

Organism: Homo sapiens
Source: Enrichr library Jensen COMPARTMENTS
Set type: proteins located in a subcellular compartment
Resource: http://compartments.jensenlab.org/

Genes (9):
SNX1 SNX2 SNX5 SNX6 TBC1D5 VPS26A VPS26B VPS29 VPS35
